Gene list: MP_INCREASED_PULMONARY_RESPIRATORY_RATE
Species: Mus musculus
Database: MSigDB 2026.2.Mm, Mammalian Phenotype Ontology
Description: greater than the normal number of breaths per minute
Exact source: MP:0005573

Members (42):
Epc2, Lmna, Flnb, Dnm1l, Braf, Phox2a, Rxfp2, Agl, Phpt1, Lama2, Foxd1, Hif1an, Chd2, Epas1, Arid4a, Tpp1, Adgrf5, Hcrt, Syt17, Nucks1, Foxp2, Mpig6b, Ryr1, Cyth4, Tlx3,
Jarid2, Egr2, Aldoc, Thpo, Taar6, Pfn4, Bach2, Eef2kmt, Trex1, Ace2, Nos1, Drd2, Mecp2, Pitx3, Ilf3, Mcrip1, Parp12
